TP53AIP1 (Homo sapiens): relations recorded in curated interaction databases

TP53AIP1 interacts with BCL2 (BioGRID) [PMID 12019168]; EP300 (BIND) [PMID 15893728]; TP53 (BIND) [PMID 15897882]; TP73 (BIND) [PMID 15175157, 15893728]; UBR3 (IntAct/BioGRID) [PMID 28514442, 33961781].